GO term: cholestanetetraol 26-dehydrogenase activity
Species: Macaca mulatta
Database: Gene Ontology annotations
Description: Catalysis of the reaction: 5beta-cholestane-3alpha,7alpha,12alpha-triol + 5 H+ + 3 O2 + 6 reduced [adrenodoxin] = (25R)-3alpha,7alpha,12alpha-trihydroxy-5beta-cholestan-26-oate + 4 H2O + 6 oxidized [adrenodoxin].
Identifier: GO:0047748
Synonyms: 5beta-cholestane-3alpha,7alpha,12alpha,26-tetraol:NAD+ 26-oxidoreductase activity; 5beta-cholestane-3alpha,7alpha,12alpha,26-tetrol dehydrogenase activity; cholestanetetrol 26-dehydrogenase activity; TEHC-NAD oxidoreductase activity
Parent terms: is a oxidoreductase activity, acting on paired donors, with incorporation or reduction of molecular oxygen, reduced iron-sulfur protein as one donor, and incorporation of one atom of oxygen
Aspect: molecular function
Evidence codes: IEA electronic annotation

Genes annotated directly (1):
- CYP27A1 (cytochrome P450 family 27 subfamily A member 1): enables, IEA
